Organism: Drosophila melanogaster
Source: ChIP-Atlas target genes
Method: ChIP-seq peaks within 5 kb of the transcription start site, averaged over public experiments; at most 1,000 genes are listed

Genes ranked by mean peak score (1000):
ORY, pico, Nup205, Rubicon, CAH3, kl-5, Tango5, CG15211, BTBD9, Atg8a, rdhB, Sar1, PhKgamma, TER94, Galphai, CG43439, CG32388, Vha55, Snx3, Not10, wts, dj-1beta, cindr, stl, CycB,
shop, htk, Cib2, Abl, Tlk, Rala, Ptpmeg2, CG3106, NAT1, Diap1, Pomp, CG6912, CG42788, RpS28a, Mgat2, Axn, Vml, CG2924, Grp170, Mbs, inc, CG14795, CG15561, smg, CG5087,
cib, brn, Xpac, Cmtr1, CG15375, Spn, CG12054, ATPsynC, alph, CG7567, CG31041, CG11470, yellow-e3, yellow-e2, GILT1, Dpm3, tun, CG8249, CG5674, RpL17, CG3168, Tpst, CG46311, CG32633, CG9902,
sol, peng, dod, CG5500, nac, mRpL1, Sgt1, CG9626, mRpL2, Ufd1, NaPi-III, FoxK, upd2, bor, asun, tex, Meltrin, Top2, CG10026, prage, Adar, Galphaq, CG45086, Sirt2, CG4360,
p, beta-Spec, RhoGAPp190, IntS2, bel, CG8032, Tpc2, RpL41, NaCP60E, CrebB, psq, Tak1, CG42579, zip, uzip, stai, CG9175, CheB93b, CheB93a, CG7907, Mapmodulin, Elk, kraken, drongo, CG4291,
CG13949, mthl4, EDTP, CG18467, NFAT, CG2691, CG5895, CG42717, CG42716, CG42538, cnn, Golgin97, CG30062, g, CG11151, CG11134, Zip99C, CG34133, mys, fs(1)h, CARPB, sbr, Lac, phu, RhoL,
CG16779, l(1)G0004, jb, Syx16, HERC2, Rlb1, Ras85D, Enoph, CG1113, Agxt, CG42340, CG3918, CG3342, NSD, BOD1, aux, ro, T48, cyp33, RpL18A, MESR4, CG34194, SNF4Agamma, CG1354, sgll,
CG34384, CG31473, CG2993, Lnk, CG5913, mRpL47, Kdm3, CG8176, Samtor, CG3565, CG3548, CG13587, ATPsynF, CG3638, CG11403, fy, emb, CG31898, CG13386, dachs, Tm1, Mef2, Sur-8, CG42824, CG42823,
CG34280, CG34279, CG6073, CG34130, CG34129, CG31086, caz, UQCR-14, CG32576, mRpS33, PIG-U, CG13097, CG13096, dock, CG3862, CG3662, Ogdh, Cpr73D, att-ORFB, DPCoAC, CG31516, anox, SLIRP1, CG12163, MCU,
slbo, lectin-22C, Su(dx), CG42296, THADA, Hers, Dlg5, CG4970, CG14930, CG14929, CheA29a, CG43796, ko, ICA69, CG10565, Mvl, Cortactin, AnxB9, CycH, eIF2A, CG7407, CG32448, Ubr1, kug, CG7668,
hppy, hts, CalpA, GNBP2, GNBP1, Capr, CkIIalpha-i3, CG13896, CG13895, Trf4-1, RhoGAP19D, IntS4, CG1812, CG12112, Tsp68C, Hml, CG8757, CG8750, CG32295, Nrg, mnb, Gss2, Gss1, CG6788, CG12985,
CG3556, Sirt4, OtopLc, CG4119, eIF3f1, Marf1, Dh31, Rab26, Pc, a6, CG32809, fz3, RpL22, ftz-f1, Rpt6, CG1801, Zdhhc8, BCL7-like, Nf-YB, CG10462, CkIalpha, Paip2, Wdr62, eIF4G2, CG34355,
CG33111, CG31191, Atpalpha, mRpL9, ea, Cyfip, Fkbp39, CG6236, raskol, HnRNP-K, Ir60e, CG6966, ben, Ste12DOR, CG5510, CG13606, mtSSB, Secp43, RpL27A, ND-B8, Gs1l, CG6126, CG31287, CG15439, CG15478,
Snx27, eIF2gamma, Su(var)3-9, Set, CG14864, ATPsynO, pan, RpS3A, omd, flfl, stx, ras, gce, CG5877, vas, solo, ck, TfIIS, CG33679, CG5191, CG5180, CG15922, CG6125, Atx2, Gr58c,
CG9304, CG34029, squ, her, grp, Trpgamma, CG33552, CG31807, RanBPM, CG12896, kdn, ND-B16.6, CG3847, mthl14, E(bx), nuf, nan, Lst8, Gga, Smyd5, Oga, Nelf-A, CG3337, CG2082, mrj,
Tsf3, CG7798, CG4622, CG15706, z, tko, boi, cmet, cana, l(2)10685, Sin3A, Amph, alphaTub84B, Tailor, Dpck, sra, Bin1, CG12702, shtd, CG6299, CG6294, CG15642, Usp1, CG14507, qjt,
UQCR-Q, CG34250, CG13733, ITP, CG13585, CG11413, dlp, RecQ5, sina, Gp150, CG12863, RpS30, CG15696, Ube3a, Sox21a, Plod, CG7600, CG42671, Syx17, TP53INP, dor, CG15019, Cul6, CG11263, ens, Rop,
RfC4, Ras64B, Pif1, Pgant4, CG32260, CG31776, Akh, N, CG10481, Rab2, Mob4, CG3270, ppk6, Hacl, tay, MSBP, CG15916, Cep97, CG31957, c12.2, c12.1, tHMG1, Pfdn5, CG5376, CCT1,
Sfxn1-3, Cont, ush, PRL-1, Girdin, MnM, Usp7, Cyp318a1, Cyp311a1, mRpL3, Polr3A, Graf, CG8260, Strn-Mlck, CG8366, twe, EndoGI, CG4935, Spn28F, Pvr, CG43057, CG14277, CG13231, CG13230, CG12391,
sp3, Or9a, Neb-cGP, SdhBL, Flacc, wcy, CG4955, CG4949, Nipsnap, mdy, CG13280, l(1)G0320, RpS28b, CG32700, CG16749, CG12951, pdgy, eag, CG9030, alc, Hydr1, CG8788, CG44286, dlg1, InR,
RpS15Aa, CG15747, CG31279, Fntb, CG14881, vib, Polr2M, CG5250, CG11703, Caf1-180, botv, CG15117, Syt14, CG9795, nAChRalpha6, Fkbp59, CG4537, CG34183, robl37BC, RpL30, l(3)05822, Dlc90F, CG7126, Polr1E, homer,
Liprin-alpha, tok, Polr2L, CG13630, CG13627, Srrm234, RpL23A, RabX5, CG7974, CG13930, nocte, PPP4R2r, CG2889, CG2887, kat-60L1, jagn, gro, E(spl)m8-HLH, E(spl)m7-HLH, nrv2, CG43610, CG17376, TTLL4B, trem, Regnase-1,
idc, Socs36E, CG5783, CG17681, CG15155, ball, SPARC, Lerp, IntS12, His2Av, dco, Sox100B, CG4630, CheA56a, CG30122, Crtc, CG34251, VhaSFD, Tsen2, Prosbeta4, CG17996, Nubp1, Trc8, mago, Tmtc3,
srl, eIF3a, Lipt2, CG14650, CG1074, ND-B14.5A, Hsp60A, Cyp4d2, Cyp4d14, trbd, dmt, unc-119, CG2059, CG1677, msl-3, BBS1, Acbp6, Acbp4, shi, HP1D3csd, CG7914, CG14194, CG30389, CG5157, CG5151,
CG32152, glo, Kyat, COX5A, topi, Whamy, RpS29, Manf, CG14879, CG12947, timeout, CG43063, CG34308, Cdk2, CG42322, CG31205, CG17267, ast, Skp2, S, RpLP1, CG9776, CG14645, CG13692, CG13690,
CG11885, CG1103, BBS8, Atg4a, CG4612, Brca2, PAN3, CG32486, Sxl, CG4615, Rab30, Caper, CG33120, CG31752, CG10600, RapGAP1, CG32544, bun, hop, Tim8, spn-A, pirk, Rpp14b, Rpp14a, Rae1,
ND-B12, Jasper, CG7950, CG42363, CG42362, CG15528, CG4611, Yod1, CG4597, CG15213, CG15212, CG10674, unc, CG15445, CG4502, cDIP, eIF2D, Slbp, Pglym78, uex, dmpd, Ccs, spin, Jhe, CG30095,
sced, Dpit47, Adf1, pkaap, crp, CG17329, mRpL34, Rho1, Dg, CG8414, fl(2)d, enc, Scsalpha1, CG6329, CG13339, Acp63F, eIF3b, Patronin, Paics, Cc2d2a, pira, Agpat1, Socs16D, CG6398, Vps51,
CG15073, Pcyt1, CG32313, sba, Ndc1, CG31141, CG13601, RpS10b, Dph5, CSN6, CG6937, CG33107, CG14220, r-l, l(1)G0289, dmrt93B, Src64B, HDAC1, CG32679, CG32246, CG17841, CG15317, Rlip, CG5697, Vha68-3,
Vha68-2, Spec2, RpL13A, Men-b, CG6051, CG31551, Dph4, CG31342, fwe, Lasp, Dab, CkIIalpha-i1, CG43954, ifc, eIF4A, Pez, Cpr, Ccdc85, Liprin-gamma, CG12862, CG10139, Rrp46, Irp-1B, PolA1, CG6345,
pod1, C3G, Rab1, Idi, CG3308, CG3301, AP-2sigma, Unc-76, PolA2, CG31064, CG17991, CG31663, CG15358, toc, wfs1, Nup133, Gclm, CG17625, Ptp10D, CG14207, bbg, Mpcp2, CG43246, Tret1-2, Roc2,
Buffy, Pfdn1, Kr-h2, Fbw5, CG9154, CG9150, CG9147, CG5946, Cubn2, CG14130, HisRS, Ggt-1, CG6470, Bx, wmd, ppk3, levy, Gr59f, Gr59e, AIMP3, Spt-I, GLaz, CG15870, AGBE, Nepl21,
Doa, CG33203, Zip48C, MCPH1, CG7326, Dora, CG9515, CG46397, C1GalTA, Argl, mthl1, SNRPG, RpS19a, Rok, CG11882, slim, Ttd14, hfw, Mur2B, CG3740, Tomosyn, CG2540, CG15728, Aven, BaraA2,
BaraA1, cno, Prosbeta2R2, CG1116, mud, mRNA-cap, CG32599, hfp, Rcc1, Psa, Egfrap, CG33523, Septin4, slmo, brat, Pfas, IPIP, CG9135, CG34179, CG13995, Usp30, CG16721, OstDelta, CG18635, CG14488,
milt, fmt, CG7376, MAPk-Ak2, CG42699, CG14974, CG10359, CG10357, CG4627, CG34312, CG34235, CG30058, AQP, Zip88E, nemy, Sam-S, Jupiter, CG6791, hang, AnxB11, scu, RhoGAP16F, CG7536, Swt1, Ada3,
G9a, CG3038, swi2, rdgBbeta, mbm, CG14657, CG11555, RhoGAP5A, Pop1, Mlc-c, sle, CG12818, Bruce, Srrm1, RpS4, Tsp96F, SppL, rempA, Tspo, CG2794, uncNacbeta, Cep135, CG32847, CG13458, Nmdar2,
eIF3j, SpdS, Calr, CG9427, CG8319, CG12134, Scm, Dh44, CG4866, CG4853, CtsK2, CG34193, APC10, snRNP-U1-C, gukh, dnk, Smu1, ZAP3, RhoU, Naxe, CG2972, not, bora, Zasp66, Pi3K68D,
twy, CG10907, fal, Gbs-76A, Ugt36E1, ScpX, CG17597, Sf3b1, Nle, Gnf1, Cdep, Sms, INPP5E, RYBP, CG30273, CG30269, CG13516, bam, RpS27, Nup37, Nup358, CG11357, CG6325, kat80, mam,
Tengl3, Tengl2, Tengl1, Sec24CD, RN-tre, up, CG11178, msl-2, ND-PDSW, Fign, CG8837, CG33281, bgcn, Pym, MEP-1, CG42245, MME1, Tektin-C, Rbf2, CG5516, CG4287, CG32856, Bre1, Ntf-2, CG1529,
spt4, muskelin, lds, Iswi, CG33792, CG33672, Mvk, CG10445, l(2)37Cd, Phb1, l(2)37Cb, alpha4GT1, Ddc, Prp40, CG17264, CG17224, Sec61gamma, CG12237, trx, red, Mms19, Kat60, CG42577, CG17065

Factor: Dref (DNA replication-related element factor)
